# decreased protein localization to meiotic spindle pole body during meiosis I

Organism: Schizosaccharomyces pombe
Source: PomBase single-locus phenotype annotations

A cell phenotype in which the localization of a protein to the meiotic spindle pole body is decreased during the first meiotic nuclear division.

Genes whose perturbation gives this phenotype (1):
- bqt1 (bouquet formation protein Bqt1): bqt1delta (deletion, microscopy) PMID:27889481

Further genes annotated to more specific terms (1):
- mcp6 (horsetail movement protein Hrs1/Mcp6)

Identifier: FYPO:0007482
Synonyms: decreased protein localisation to meiotic spindle pole body during meiosis I; decreased protein localization to meiotic SPB during meiosis I; decreased protein localization to meiotic spindle pole body during first meiotic nuclear division; decreased protein localization to spindle pole body during meiosis I; reduced protein localization to meiotic spindle pole body during meiosis I
Parent terms: is a decreased protein localization to meiotic spindle pole body
Child terms with annotated genes: decreased protein localization to meiotic spindle pole body during prophase I (1)
